# abnormal small intestinal villus morphology

Organism: Mus musculus
Source: Mouse Genome Informatics, Mammalian Phenotype annotations of single-gene genotypes

any structural anomaly of the tiny hair-like projections that protrude from the inside of the small intestine that contain blood vessels that capture digested nutrients that are absorbed through the intestinal wall; the villi increase the absorptive surface area of the small intestine by approximately 30-fold

Genes whose perturbation gives this phenotype (31):
- Angpt2 (angiopoietin 2): Angpt2<tm1Gdy>/Angpt2<tm1Gdy> PMID:12361603
- Ap1m2 (adaptor protein complex AP-1, mu 2 subunit): Ap1m2<tm1.1Ohno>/Ap1m2<tm1.1Ohno> PMID:23684748
- Bcl2 (B cell leukemia/lymphoma 2): Bcl2<tm1Tsu>/Bcl2<tm1Tsu> PMID:7812968
- Brca1 (breast cancer 1, early onset): Brca1<tm5.1Cxd>/Brca1<tm5.1Cxd> PMID:19996295
- Camsap3 (calmodulin regulated spectrin-associated protein family, member 3): Camsap3<tm1.1Ltm>/Camsap3<tm1.1Ltm> PMID:26715742
- Cldn15 (claudin 15): Cldn15<tm1Sats>/Cldn15<tm1Sats> PMID:18242218
- Crb3 (crumbs family member 3): Crb3<tm1.2Bmar>/Crb3<tm1.2Bmar> PMID:24164893; Crb3<tm1.2Lprs>/Crb3<tm1.2Lprs> PMID:26631503
- Cx3cr1 (C-X3-C motif chemokine receptor 1): Cx3cr1<tm1Litt>/Cx3cr1<tm1Litt> PMID:15653504
- E2f4 (E2F transcription factor 4): E2f4<tm1Jrn>/E2f4<tm1Jrn> PMID:10983977
- Ehf (ets homologous factor): Ehf<em1Zfa>/Ehf<em1Zfa> PMID:30224759
- Ep300 (E1A binding protein p300): Ep300<tm1Reck>/Ep300<+> PMID:14517255
- Foxl1 (forkhead box L1): Foxl1<tm1Khk>/Foxl1<tm1Khk> PMID:9203584
- Gata6os (GATA binding protein 6, opposite strand): Gata6os<em2Zfa>/Gata6os<em2Zfa> PMID:30224759; Gata6os<em4Zfa>/Gata6os<em4Zfa> PMID:30224759
- Igsf3 (immunoglobulin superfamily, member 3): Igsf3<em1Laap>/Igsf3<em1Laap> PMID:37821496
- Klf5 (Kruppel-like transcription factor 5): Klf5<tm1Rng>/Klf5<+> PMID:12101409
- Lama5 (laminin, alpha 5): Lama5<tm1.1Mggte>/Lama5<tm1.1Mggte> PMID:28735299
- Lipa (lipase A, lysosomal acid type): Lipa<tm1Hodu>/Lipa<tm1Hodu> PMID:11290820
- Man2c1 (mannosidase, alpha, class 2C, member 1): Man2c1<tm1.1Tbec>/Man2c1<tm1.1Tbec> PMID:24550399
- Mcm2 (minichromosome maintenance complex component 2): Mcm2<tm1(cre/ERT2)Scpr>/Mcm2<tm1(cre/ERT2)Scpr> PMID:17717065
- Nkx2-3 (NK2 homeobox 3): Nkx2-3<tm1Rph>/Nkx2-3<tm1Rph> PMID:10926756
- Plet1 (placenta expressed transcript 1): Plet1<tm1Cupe>/Plet1<tm1Cupe> PMID:30537036
- Ppargc1a (peroxisome proliferative activated receptor, gamma, coactivator 1 alpha): Ppargc1a<tm1.1Amos>/Ppargc1a<tm1.1Amos> PMID:21467224
- Rc3h1 (RING CCCH (C3H) domains 1): Rc3h1<san>/Rc3h1<san> PMID:23451046
- Runx1t1 (RUNX1 translocation partner 1): Runx1t1<tm1Fc>/Runx1t1<tm1Fc> PMID:11463846
- Sav1 (salvador family WW domain containing 1): Sav1<tm1Dlim>/Sav1<tm1Dlim> PMID:18369314
- Slc22a4 (solute carrier family 22 (organic cation transporter), member 4): Slc22a4<tm1Atsu>/Slc22a4<tm1Atsu> PMID:20224991
- Slc6a4 (solute carrier family 6 (neurotransmitter transporter, serotonin), member 4): Slc6a4<tm1Kpl>/Slc6a4<tm1Kpl> PMID:27111230
- Stx2 (syntaxin 2): Stx2<tm1Dcru>/Stx2<tm1Dcru> PMID:16710473; Stx2<tm1Dcru>/Stx2<+> PMID:16710473
- Tgfb2 (transforming growth factor, beta 2): Tgfb2<tm1Doe>/Tgfb2<+> PMID:11984523
- Tgfb3 (transforming growth factor, beta 3): Tgfb3<tm1Doe>/Tgfb3<+> PMID:11984523
- Tns3 (tensin 3): Tns3<Gt(XK294)Byg>/Tns3<Gt(XK294)Byg> PMID:15733665

Further genes annotated to more specific terms (24):
Arhgap17, Cftr, Ehbp1l1, Enpp7, Epcam, Ezr, Hr, Igf2bp1, Lpo, Mex3a, Myc, Myo1a, Myo5b, Pdgfa, Pdgfc, Pls1, Rab8a, Slc24a3, Tcf7l2, Tdp2, Thra, Ush1c, Usp22, Wasf1

Identifier: MP:0008108
Synonyms: abnormal small intestinal villi
Parent terms: is a abnormal small intestine morphology
Child terms with annotated genes: abnormal small intestinal microvillus morphology (11); decreased small intestinal villus size (6); abnormal small intestine goblet cell morphology (7); small intestinal villus atrophy (1); decreased small intestinal villus number (3); fused small intestinal villi (1); branched small intestinal villi (1); decreased small intestinal villus height (8); blunted small intestinal villi (1); clubbed small intestinal villi (1)
